# spermatogenic failure 11

Organism: Mus musculus
Source: Alliance of Genome Resources disease annotations
Evidence codes: IEA electronic annotation

A spermatogenic failure that is characterized by autosomal dominant inheritance of oligozoospermia and in some cases teratozoospermia and/or moderate asthenozoospermia that has material basis in mutation in the KLHL10 gene on chromosome 17q21.

Associated genes (1):
- Klhl10 (kelch-like 10): implicated via orthology, IEA based on KLHL10 (Hsa)

Identifier: DOID:0070180
Synonyms: KLHL10-RELATED CONDITION; SPGF11
Parent terms: is a autosomal dominant disease; is a spermatogenic failure
